Set: PMC4709637 F1
Species: Homo sapiens
Database: Enrichr library PFOCR Pathways 2023
Study: PMC4709637
Set type: genes read from a pathway figure of a published paper
Resource: https://pfocr.wikipathways.org/

Genes (18):
- ATF2 (activating transcription factor 2)
- SRF (serum response factor)
- GCK (glucokinase)
- JUN (Jun proto-oncogene, AP-1 transcription factor subunit)
- FLNA (filamin A)
- FAS (Fas cell surface death receptor)
- BDNF (brain derived neurotrophic factor)
- GRB2 (growth factor receptor bound protein 2)
- TRAF2 (TNF receptor associated factor 2)
- TRAF6 (TNF receptor associated factor 6)
- CD14 (CD14 molecule)
- MPI (mannose phosphate isomerase)
- MAX (MYC associated transcriptional regulator X)
- ECSIT (ECSIT signaling integrator)
- TAB2 (TGF-beta activated kinase 1 (MAP3K7) binding protein 2)
- DAO (D-amino acid oxidase)
- NLK (nemo like kinase)
- DAXX (death domain associated protein)
